GO term: N-acetylgalactosaminide beta-1,3-galactosyltransferase activity
Species: Sus scrofa
Database: Gene Ontology annotations
Description: Catalysis of the reaction: an N-acetyl-alpha-D-galactosaminyl derivative + UDP-alpha-D-galactose = a beta-D-galactosyl-(1->3)-N-acetyl-alpha-D-galactosaminyl derivative + UDP + H+.
Identifier: GO:0016263
Synonyms: glycoprotein-N-acetylgalactosamine 3-beta-galactosyltransferase activity
Parent terms: is a UDP-galactosyltransferase activity; is a beta-1,3-galactosyltransferase activity; is a catalytic activity, acting on a glycoprotein
Aspect: molecular function
Evidence codes: IBA biological aspect of ancestor; IEA electronic annotation

Genes annotated directly (2):
- A0A287AIY2: enables, IEA; IBA
- A0A5G2QHX1: enables, IEA
